Organism: Saccharomyces cerevisiae S288C
Source: Gene Ontology annotations
Aspect: molecular function
Evidence codes: IBA biological aspect of ancestor; IEA electronic annotation; IGI genetic interaction; IMP mutant phenotype; RCA reviewed computational analysis

Genes annotated directly (1):
- COQ2: enables, IMP PMID:1740455; IGI with UniProtKB:P0AGK1 PMID:7765507; IEA; IBA; 2 more

GO term: 4-hydroxybenzoate polyprenyltransferase activity
Catalysis of the reaction: 4-hydroxybenzoate + an all-trans-polyprenyl diphosphate = a 4-hydroxy-3-all-trans-polyprenylbenzoate + diphosphate.
Identifier: GO:0008412
Synonyms: 4-HB polyprenyltransferase activity; para-hydroxybenzoate transferase activity; para-hydroxybenzoate-polyprenyl diphosphate transferase activity; para-hydroxybenzoate:polyprenyltransferase activity; PHB polyprenyl diphosphate transferase activity
Parent terms: is a prenyltransferase activity
